Visual Pathway Glioma
Homo sapiens, Harmonizome dataset DisGeNET Gene-Disease Associations

Link: https://www.disgenet.org/browser/0/1/0/C0796418
Set type: disease
Association: gene-disease associations curated from genetic association studies
Measurement: genetic association by data aggregation from genome-wide association and other genetic association studies

Genes (9):
- BRAF (B-Raf proto-oncogene, serine/threonine kinase)
- CXCR4 (C-X-C motif chemokine receptor 4)
- DHCR24 (24-dehydrocholesterol reductase)
- GH1 (growth hormone 1)
- GRPR (gastrin releasing peptide receptor)
- MAP2K7 (mitogen-activated protein kinase kinase 7)
- MTOR (mechanistic target of rapamycin kinase)
- NF1 (neurofibromin 1)
- TNFRSF11B (TNF receptor superfamily member 11b)
